Organism: Homo sapiens
Source: Harmonizome dataset Pathway Commons Protein-Protein Interactions
Set type: interacting protein
Association: protein-protein associations from low-throughput or high-throughput protein-protein interaction data
Measurement: association by data aggregation

Genes (2291):
RBM14, CAPG, EIF3M, WDR33, EIF3D, FAM120A, MACROH2A1, PTBP3, CDCA8, PPIL1, SQOR, SRSF11, PSMC2, ORC3, HBZ, PINX1, RIF1, RANBP2, MLF2, ZMPSTE24, SNRPD3, PRPF31, PFKL, BCLAF1, EXOC3,
RPL31, ME2, DDX55, HSPA9, YTHDC2, CYCS, SNRPA1, MED20, H2BC7, NOMO3, RAB4A, UQCRC1, YTHDF2, LUC7L3, ARFGEF1, U2AF1, KRT5, PGAM5, CERS1, HNRNPAB, RASAL3, KPNA3, DOCK2, RUVBL2, MRPS7,
PRPF4, INPPL1, RBM27, FBXW7, LAGE3, DRG1, UBE2M, UBE2Q1, XPOT, IQGAP3, TMX1, DYNC1LI1, DDX6, VIM, MEMO1, BSG, RALY, HAX1, RBMX, EHD4, MAX, RPS9, MCC, RTRAF, STMN1,
PSTPIP2, SMAD2, FANCI, CCT5, LGALS1, LPCAT1, PSMD11, ZNF638, HMGB1, CARD10, RAF1, ZNF324B, PTOV1, ACTB, SNU13, MSH3, BABAM1, DOCK1, GRB7, AGPS, MRGBP, TAF5L, SNAPC4, CYP2C8, TNRC6B,
SMU1, LARP1, CDIPT, PSMB6, H3-4, TMLHE, PUM3, RPLP1, WDR18, NOC4L, FASN, ACAT1, ACIN1, LRIF1, ACSL1, POLR2B, SMARCA2, HSPH1, MAGED1, RPL12, LTV1, UBB, NR2F2, TRIM29, CPSF7,
CNOT12, RAD21, DDRGK1, ABCE1, NFKB2, HNRNPA2B1, PDXK, PES1, PDAP1, INTS15, MARK2, MICU2, HARS2, TUBG1, ETV6, KIF21A, RCN2, ACOT9, BCL7C, ITPK1, SRPRA, SEC24B, ZNF724, SIRT1, SUPT5H,
RAD23B, SYNCRIP, AP2S1, NACA, CEP126, RBM17, RAB5B, PABPC4, RAD18, TOP1, ESYT2, MTREX, CDT1, SDAD1, ITGB1, OGT, POLDIP2, PHF5A, NAT10, PFKM, PGRMC1, TUBGCP4, UBTF, PRRC2C, SSR3,
CAP1, FUBP1, KRT19, GNA14, PUF60, UTP3, SEPTIN9, SUV39H1, SMC3, HACL2, COX6C, TIMM10, ANKRD17, FAM162A, RCC1, H2AC1, ATP5PB, DTYMK, APP, TIMM13, AKR1C1, THUMPD1, TGM2, RBM39, PPP6R3,
EIF2B4, EIF2S3, TRAPPC3, SMARCAL1, HDLBP, MRPS27, MTFMT, HSPA4L, HBG1, MED12, EIF4A3, UHRF1, LARS1, RPN2, ABCB7, CBX5, TIMM23, SEH1L, MRPL41, FDFT1, KRTCAP2, STIP1, SLC2A2, FBXW8, CLPB,
TIMM50, SETX, NIPSNAP1, RPS16, LAMA3, MAP1LC3A, PLCD3, CNOT3, ANLN, CD2AP, TUBB3, RAB8A, PPP1CC, MRPS28, CPSF1, PARP1, NBN, MARS1, HDAC1, LIMS1, PRPF40A, WDR43, EIF4E, SKP1, SDF4,
FAF1, SMAD6, RAB10, SLIT2, TXN, RPS12, EIF2D, GULP1, SLC27A2, SSBP1, RPA2, RPS2, BUD23, MRPS9, IK, POLR3A, BRD7, EPB41L1, CDC27, PRMT5, SLC25A6, SNRNP70, CIRBP, THOC1, HSP90B1,
RAVER1, H4C6, PDCD2, SRPRB, BRCA1, CHERP, UBE2S, ERH, RNF17, DIMT1, MYC, TFPI, CSNK1A1L, RPL26L1, NDUFAF3, DAB2, OXSR1, HSPA1L, TAGLN2, FUS, LYAR, VCL, DDX19B, OSBPL8, RAC1,
NARS2, CDK1, RUVBL1, MED7, SMC2, PRDX3, RBMXL2, KIFBP, SFI1, SPTLC2, MEPCE, GAPDH, YY1, TFG, POLR1E, HMGB3, POLR2F, TANK, STRAP, TIAL1, XPO1, SMAP2, ZC3HC1, PIP4K2A, DDX21,
NOM1, ATP5MK, ZNF764, MRPL19, EML4, SNAP23, PRKAR2A, PKM, NOP58, RILP, BTBD2, STUB1, ACTBL2, ARHGEF1, HNRNPH2, IPO13, RTN4, HLTF, DDX20, HK2, VPS35, PAFAH1B3, PSMD1, HNRNPC, MCM6,
PTPN2, ZNF649, FKBP4, SMARCB1, DNM2, NAA38, POLD3, ACSL3, KPNA6, CNP, PTPN11, SRP68, TJP1, MSN, DICER1, BYSL, RGPD6, TUBB2A, MED6, DHX16, PHGDH, RPL23, GMPS, MYH10, RNPS1,
ZNF620, SEC61B, SHMT2, NUP85, RPS20, CIZ1, MACROD1, GTF2E1, EIF5B, GPATCH4, LAMB2, AUP1, MYL4, GPS2, SHC1, EPPK1, NARS1, RPL21, PRRC2A, YAE1, LARP1B, NDUFA8, WRAP53, NDUFA5, PYCR3,
SIN3A, CCT4, TRIM21, HSD17B10, STAU1, AP3B1, MED26, SLC37A4, NIPBL, LRRC47, HBA2, RASSF5, SF3B5, CLIC2, POLR2J, NCAPD2, UBR4, MRPS2, YBX1, PRPF8, ZW10, UMPS, AFDN, DDB1, GP1BB,
BRD4, DHX9, STAT5B, SUV39H2, SRM, PRKCB, CSNK2A1, ZNF688, MRPS12, PTPN1, CSTF2, YARS1, ATP5F1C, DPY30, ZNF326, BRMS1, GDI2, XRN2, TSN, MAD2L1, RBM7, TFB2M, COPG2, CKAP4, ZNG1F,
MRPS34, NUP153, DCD, H1-10, LRWD1, IRAK1, SNX2, CCAR1, NFIC, DYNC1I2, NUP37, AP1G1, ARGLU1, VPS28, GTF3C2, EIF2S2, APRT, DHX38, CHD9, BUB3, PSMD4, RAB2A, MAGEH1, RPL5, STT3B,
ZNF8, NOP9, TERF1, CMYA5, ENO1, THBS1, TMEM109, VAMP3, PRPF39, H1-0, KLHDC2, PPP1R10, EP400, RAD23A, RPL36A, NUFIP2, NHP2, ERCC1, HDAC6, SLC25A10, POLR1D, RRP1B, ARL4A, RNGTT, CHD1L,
ANP32B, DYNC1H1, C1QBP, FLOT2, POLR1G, ARF1, TMED2, MAP1A, DDX23, APOE, YES1, SYNJ2BP, EPB41L3, ATP5F1A, MYBBP1A, LYPLAL1, CCT8, TNPO2, SPTLC1, NCOA5, DCTN1, MED11, ACSL4, PSPC1, ZCCHC8,
EIF5, AURKA, HSPG2, RCC2, STK4, MGME1, ZNF875, NEDD8, GPN3, RPL6, UFL1, H2BC11, CDKN1B, HNRNPUL1, FMR1, EPS15L1, SIN3B, HEATR1, NELFB, TTN, ORC2, STK24, PLOD1, DNAJC10, TARS1,
BROX, EXOSC10, NOL8, TM9SF2, MED15, TYMS, UTP18, PAICS, PIK3R2, CWF19L1, NDUFS1, CHCHD1, CDC23, HP1BP3, SSUH2, VRK1, FAR1, MAGEE2, KLC4, MAP4K4, OLA1, CLIC5, DOCK5, AHNAK, ILF2,
TUBA1C, WIZ, MMS19, PUS7, H1-3, DDX52, UNC45A, RPS10, ALDH1B1, YWHAE, KCNAB1, STAT1, VAT1, TRMT2A, TRMT61A, HSPB1, RAI14, SUMO3, NCAPH, DLAT, MYO9B, PRP4K, HSPE1, SYNE1, CREB3L3,
RPLP2, CPSF6, PTCD3, PPFIA1, RNH1, ATXN10, MED12L, DNAJC7, SF3A2, CHD4, PPP2R1B, LMAN2, FLNC, HTATSF1, F8, FLNB, SNRNP200, RPL10, EHD1, MRPL43, CNOT10, NUP62, BCAP31, KRT9, AKAP1,
CAPNS1, UBE2I, GEMIN4, ZC3H12A, ATP1B3, HKDC1, MVP, XRCC5, HSPD1, HELLS, NUP133, SCYL2, AFF4, MARCKS, CBL, PTPN23, CHCHD3, HBE1, SV2A, NUP205, PTPN14, RTCB, DBR1, ARL8B, GATAD2A,
MCM3, HECTD1, DDX31, CHLSN, DOCK8, CLK3, ITGA5, RPL28, SRP54, MCM4, DNAJB12, CBX1, PCNA, PML, TBL1XR1, ABHD12, BAX, INTS14, HSP90AB1, LDHB, CBX3, BAG4, FANCD2, LMO7, TARDBP,
SREK1, PCBP1, RLF, MED23, KIDINS220, CMSS1, ZNF462, HSPBP1, RPL35A, RDH13, BOLA2, TMPO, DPM1, GIGYF1, NME2, TFAM, RPS6KB2, GTF2I, SNRPF, HSPA6, ASS1, MYCBP2, NMT1, CCNB1, KPNA1,
SFXN1, TAOK1, CFL1, TOMM22, PPP2R5E, IPO7, NEK1, S100A7, ASPH, EIF4G1, NONO, DNMT1, PSMB2, HBG2, RPL7A, IFIT1, CHMP2A, KRT6A, ELOB, ZRANB2, NRG1, PWP1, SUMO1, MRPS18B, XPO6,
EFTUD2, RASSF1, HOMER2, RELB, MED16, NOP56, ASCC2, RPS25, ZNF302, GTF2F1, DNAJB1, RSL1D1, PNP, ATXN2L, INCENP, TNFAIP2, NFKBIB, TOR1AIP1, ZFR, IFT20, EEF1B2, CDK11A, FBL, RPL13A, CTSH,
VPS51, H1-1, ARF6, ST13, TOMM70, LSM14A, PEG10, DIAPH3, PPP2CB, PLRG1, PDCD6IP, LRRC40, SLC25A12, KRT31, NUP210, CAND1, ZNF510, SLC2A1, RAP2B, YWHAQ, GPAT4, PNN, TTK, CTPS1, RAD50,
DDOST, HAP1, RPS3, CCN1, ACTN1, CNOT1, SRPK1, RFC1, CANX, KIF11, POLR2A, MRPS14, ADD3, RBM3, VASP, MAGT1, MAP2K2, SSR1, DDIT3, IDH3A, PPP2R5A, SMARCE1, SF3A3, SEPTIN11, LARP4,
CASP2, RFX1, ZNF227, TLN2, CWC15, THAP1, RBM15, DEPDC7, CCDC124, PDHA1, EXOC7, ATP5MG, NOC2L, GNAS, RAB7A, S100A6, MAD1L1, TCP1, PNKD, NOP14, MTHFD1, ENO2, SART1, HNRNPH3, MOV10,
GTF3C4, YWHAG, NUP58, ZBTB33, HMGA1, TRA2A, DMAP1, ILK, TRRAP, ACTR1A, KMT2D, RPLP0, MRPS17, SSB, ATP5F1D, ATIC, BICD2, KIF4A, SAR1A, AKAP8L, KIF2A, U2AF2, KRT18, RFC5, PPT1,
RPS19, RAB11A, GNB1L, ZC3H4, IGF2BP3, TMED10, GSTO1, RPL4, PRKDC, SLC3A2, GCDH, PSMG1, SUB1, MED13, HM13, DDX5, MCCC2, AQR, TUBB2B, VPS33A, GNAI3, LUC7L2, SLIRP, PHB2, SF3B1,
POLDIP3, MSH6, ZNF566, TMEM160, PYCR1, MRPS26, AGK, EEF2, CYB5R3, NUP188, KHDRBS1, CAMK2G, SUPV3L1, VDAC1, IMP3, SAR1B, ZMYM3, CACNA1C, MRPL40, MED9, RBBP5, SNRPG, SSR4, HIC2, ZNF585A,
DHRS7, PAK1, GOLGA7, S100A2, SLC39A7, MRPS15, NSUN5, ZYX, CHEK1, CPT1A, IQGAP2, CPNE3, RPL14, RPS27, AIFM1, AIMP2, ESYT1, ATP1A1, KIF27, TALDO1, FAU, PELO, POLR2D, KDELR2, RPL18A,
SLC25A21, NAA15, PDLIM7, SNRPB2, PSME4, SUMO2, PSMD13, TUBA3C, UBE2C, MAP1B, TRIP12, MTIF2, RAB35, ESD, CDKN2AIP, ACOT8, RPS13, GABARAPL2, CHD7, PSMB4, TNS2, PTGES3, TGS1, GID8, EXOSC6,
HYOU1, PNPLA6, NUP93, DOCK7, ZCCHC10, CPSF4, SMC4, GNL3, TECR, EXOSC2, EIF4A2, GTF2B, DNAH1, JPT1, AK2, ABCF3, CTNND1, RPL27A, RRP12, AP2A2, CUL1, AGO3, COPS5, CCT7, PCBP2,
SEPTIN7, POLR3D, RFC2, HSD17B12, RFT1, ARFIP1, EIF3A, DHX30, UBA52, ARPC3, DDX50, NUP107, INTS1, ZFP91, CSNK2A2, PPP1CB, NAP1L1, RAG1, TRMT112, ELF2, CLINT1, GTF3C6, IMMT, NOP16, MIS12,
WDR36, NLRX1, IMPDH2, SMAD4, CAVIN1, MACF1, FYCO1, RXRB, POLR2H, STAT3, UBC, CSDE1, CELF1, XPO5, PRCC, RCBTB1, PI4KA, SLTM, PUS1, ROCK2, CLPTM1, SMURF2, HNRNPU, NELFCD, ATG4A,
CLCC1, ARAP1, COX17, MRTO4, POLR2C, INTS12, SPRY1, CDC42, PDLIM5, LMNA, LETM1, MYH9, BID, ZNF121, ZBTB35, FAF2, CDK9, RPS15, NUP98, PLOD3, ERLIN2, UBAP2L, ING1, QKI, GMDS,
CCNT1, H3C2, MRPL18, DNAJA4, PCMT1, HNRNPD, DDX39A, SENP7, EXOC5, H2AC21, COPE, RPS24, VTA1, LGALS3BP, ETF1, FBXW11, ZNF45, GART, EHHADH, DDX18, RAE1, ANAPC2, PEG3, RPP30, MED14,
DNM1L, TBC1D15, LDLRAP1, LASP1, RPL7, IARS1, NR3C1, DIS3, TUBA3E, LAS1L, BRD8, RPP38, NOB1, NDUFA2, MDH2, RANGAP1, NDUFAF4, SLC25A1, ERP44, NCOR1, H2BC13, PARVA, PSMB3, RPS8, MLH1,
BAZ1A, DDX19A, PPP2CA, STT3A, MED13L, HNRNPL, NUP214, STAT2, KTI12, NUP35, ANKHD1, RBBP4, NF1, ZC3H11A, APMAP, BCAS2, KRT24, RBM48, RARS1, SLC25A13, TUBGCP3, RBM26, KYAT3, ARL8A, SYNGR1,
EIF4B, THOC6, ZCCHC3, TPM3, NFKB1, SMAD3, CPSF2, IQSEC1, ZNF625, LEF1, C19orf53, IDH3B, SF1, FTH1, GTPBP10, CCT6A, SYK, PLK1, MTA2, TAF10, YTHDF3, DYNC1LI2, MAP7D3, SARS1, HDAC2,
STXBP3, TUBB4A, NOLC1, ATP5F1B, RPS28, PSME3, HADHA, DIAPH1, LSM4, CLASP1, MCM7, DPF2, MBNL1, PDCD5, TRIM28, GNPAT, ELL2, IGF2BP2, TANC2, AURKB, H2BC12, HNRNPA0, LRP2, HLA-C, ETFA,
HDGF, EEF1A2, INTS13, NIBAN2, RAN, UTP23, ZBTB7C, CYB5B, MPP2, TAF15, CEPT1, ZNF195, OSGEP, DSN1, KDM1A, NPM1, RPL10A, TLN1, PSMA7, RPAP2, MELK, KIF2C, PRPF6, ATM, ITGAV,
SCCPDH, MED4, SUCLA2, BUD31, IST1, ASNS, EIF3H, ZNF518A, ELL3, EXOC1, MYO5C, RPL24, RPL15, KIFC1, LSM2, SRI, KRT13, MTHFD1L, SLC25A18, PABPN1, TAF12, DHRS7B, NOP10, SMARCA5, POLRMT,
EIF3K, CDC42EP1, MRPL9, ZNF324, SMARCC2, URB1, MYL12B, NOC3L, RPS14, MAP2K3, SDHB, MAIP1, CCNC, PPIG, EPN1, RPL37, RBM42, MED31, SNW1, POLR2I, POLE, RPS29, TRIP13, EIF3F, RPL29,
PIN1, ITK, CHD8, ZNF460, EPB41, CLNS1A, TTLL12, TPR, TUBA1B, WRN, EEF1A1, CCDC47, UBR5, MBD3, SNAP29, PSMC1, BAG2, SQSTM1, CHCHD2, ATP5MF, CCT2, KCNAB2, TMEM205, PAFAH1B2, NUFIP1,
KRT8, RPS4X, GSTP1, POLR1B, PCM1, COX4I1, SSRP1, SRSF5, PSMA2, MED30, CCT3, C18orf32, COPS3, AGFG1, COXFA4, TRAFD1, USO1, LARP7, H1-5, PRPS2, EIF5A2, LRPPRC, RPS26, NACC1, DECR1,
DDX27, INTS3, ANAPC5, MRPS6, SGPL1, KRT14, ALG1, PKN2, NUCLEOLIN, LRRC1, NUP50, FEN1, AIMP1, SUPT4H1, CCDC85C, TIA1, TUFM, PDIA6, FAM186B, SEC31A, RDH11, SRSF2, ATP6V1B2, SET, LAMP1,
CSNK2B, TRMT1L, RBBP7, TUBB4B, CHEK2, PBXIP1, ATG4B, GNB1, ANAPC1, BLVRB, VPS33B, RPS11, HEXIM1, TSLIG3A, KRT16, CDA, COPB1, UBD, ZNHIT3, HNRNPCL1, IGF2BP1, PYCR2, RAMAC, TRAP1, ATAD3B,
GPKOW, ZBTB9, NSF, TCERG1, USP9Y, RING1, SCRIB, PSIP1, PNO1, HIP1R, CYP51A1, DDX39B, ATRX, RANBP9, INTS10, CA9, PHB1, RASAL2, MCM5, MCM2, NUP42, SUPT16H, PSMG2, FSCN1, ANXA2,
RBM15B, PARVB, ZNF585B, PTMA, CUL4B, MRPL12, CLPP, FGFBP1, PSMC4, MED28, PIK3R4, DARS1, CTNNA1, FASTKD2, GALK1, APOBEC3C, SDCBP, RPL22, RPL13, H2BC21, ACTA2, RPL30, DNAJA3, NAPA, RPL36,
NDC80, EXOSC4, CORO1B, TMEM33, TMED9, DDX47, RNF130, KANK2, DAZAP1, PSMA6, LSM3, DUS3L, VAMP8, NEK9, COASY, RECQL, BUB1, ESF1, HPSE, AHCY, U2SURP, EIF3C, RPL38, SHROOM3, MAP2K4,
SF3B3, AFG2A, BCR, CTNNBL1, EIF2S1, REL, G3BP1, ATP5PD, UBL4A, BLM, ZNF280D, SRP19, YLPM1, TFRC, SLC25A33, PURA, MORF4L2, VCAM1, TAF9, WRNIP1, DAAM1, LUZP2, MPHOSPH10, HACD3, BRD2,
S100A9, RPS6, SUGT1, CRYZ, PSMB5, EHMT1, ZNF787, FLG2, BMS1, EEF1E1, MRPS11, CDK3, MAP7D1, CREBBP, GTF3C3, ERAL1, CAVIN3, FN1, THOC2, SPTBN1, PPP2R5C, RAB1B, TAF8, SAP30, B3GNT1,
RRS1, NCBP1, SLC7A5, USP24, AICDA, TUBB, ZNF274, ADNP, CELF2, MAP4, EXOSC5, RAB21, SEC23A, LZTR1, WDR77, SRP9, DHCR7, SNRPB, NUMA1, APOBEC1, RHBDD2, BUB1B, BMP2K, DNAJA2, UBR2,
RPS17, AKAP8, FUBP3, NME1, ALYREF, KHSRP, EPHX1, CLTA, HIGD1A, NDUFS7, IPO5, SLC25A22, SCAP, SACM1L, CLTCL1, ARL5A, HNRNPA1, TM9SF4, HSPA1B, MED10, NELFE, BAG6, SAFB2, HSD17B4, RFC4,
PIKFYVE, HNRNPDL, PPIA, LSM6, CHTOP, TRIM41, CDK4, NAPG, PPP2R1A, RGL2, MYL6, ATG7, NOP53, HNRNPK, PSMA5, QARS, MED8, NDUFA9, SAFB, CDK5RAP3, AFG2B, ZNF829, ALDH3A2, AGBL1, NECAP2,
GDPD1, RSU1, MPP1, OAT, CLTB, MYO18A, IPO8, ZNF747, ACTN4, KRT71, GRWD1, NOMO1, UQCRC2, NUF2, ANXA11, SUCLG1, PPIH, ALDOA, XRCC1, TTI1, APBB1IP, ZNF552, RFX5, SUZ12, ARRB1,
ATR, ANXA7, KNL1, SNX3, RPSA, LYPLA2, RBM10, H1-2, MON2, CTCF, MAPKAP1, PPP6C, API5, EIF4H, DAP3, LMBR1, PCYOX1, YBX3, SDF2L1, VDAC2, LSM7, CPSF3, RBM25, EIF3E, P4HA1,
CLN6, CSTF1, POLD2, KARS1, MORF4L1, MAU2, SRRT, CHP1, SRSF9, CKAP5, XRCC6, TCOF1, EIF4G2, FLOT1, IFIT3, H2AZ2, STAG1, TTC1, CAPN1, MRPL13, NQO1, IKBKG, GATAD2B, FERMT1, MTHFD2,
RPL17, PLAG1, ZNF281, RAB11B, NR2C2, PSMD2, ADRM1, NUDT21, MKI67, BZW1, UPF1, STRBP, SRRM1, LRBA, SNRPN, GLUD1, TSG101, AFG3L2, UBL5, MYO15B, NCAPG, RPS6KA4, AHCTF1, SNUPN, PMVK,
RAP1B, LONP1, MRPS16, RRP9, PRR14, SNRPA, PFKP, PDHB, USP15, LRCH4, IQCB1, SMARCAD1, GABARAP, KRT2, DKC1, ARF4, POP1, CCDC86, DNALI1, VCP, PRPF19, TOE1, SIPA1, RPL26, CTSD,
TMEM161A, TK1, STOML2, ILF3, DDX41, CALM1, HBS1L, ATP5PF, GCN1, MRM1, HASPIN, NSMAF, XRN1, MICU1, IDH3G, JUN, HUWE1, MARK3, S100A11, DNAJB11, ZC3H15, MED29, PGK1, POFUT2, NFATC1,
CHMP4B, ACLY, GNL2, CDC16, DNAJC11, MAT2A, EIF3G, ARCN1, RPN1, ARF5, APOBEC3B, IFIH1, FERMT3, GRB2, RPS7, HNRNPH1, EIF6, MSI2, HNRNPF, POLR1A, RBM22, SOX15, SMARCD1, PSMC6, EXOSC3,
SNRPE, WDR6, DBN1, CNBP, S100A8, SMARCC1, H2BC12L, POLR2L, NXF1, NUSAP1, CSK, ZBTB7B, FEZ2, SAP130, SGO1, HSP90AA1, SLC25A3, ELP1, HNRNPR, MTAP, SGK1, RBM12, TNPO1, RPL23A, TNPO3,
NSDHL, RANBP1, EEFSEC, ABT1, H1-4, CHAF1B, TMOD3, ACTC1, VPS26A, TP53, PLEC, EWSR1, GTPBP4, NUDT16, WAPL, TSC22D4, EDC4, ARK2N, RBBP6, IRS4, ZNF568, SYMPK, SF3B4, RPL32, MAP7,
PRMT1, ACP1, NUP155, LUC7L, SLC1A5, RBM12B, TARS2, FKBP8, PRKAG1, NOA1, YEATS4, MTA1, PRKCI, DNAJB6, ZNF689, RPL11, IPO4, MDN1, MAGED2, G6PD, TOX4, BZW2, NDUFA13, ZNF483, RPL27,
CACYBP, KEAP1, RPL18, COX5A, EEF1G, DENND3, COMT, EIF5A, KRT75, CKB, IPO9, PPP1CA, SCFD1, SRSF6, BTAF1, TSLIG3B, EBNA1BP2, ATAD3A, PCF11, PPA1, NOP2, CORO1C, GLRX3, CDK8, ATP5PO,
GTPBP1, IGF2R, MRPL15, CSNK1A1, NUP160, FOXK2, SPAG5, DGAT2L7P, ALB, NIPSNAP2, UBE2L3, PMS1, RBM4, EMG1, MTDH, RELA, PRKD3, SART3, KPNA4, CLIC1, UBN1, MIF, CDC5L, TTC27, RCOR1,
SEC61A1, ARPC4, PGRMC2, UPF2, DNAJA1, TUBB6, DHX15, SPEN, TRAF1, SMN2, VARS1, NSL1, SRSF1, HNRNPA3, RPS23, NCLN, FARSB, CCDC107, METTL13, IGHG1, STAG2, GANAB, ELAVL1, RAC2, UCK2,
DDX28, GTF3C1, TRMT6, POM121, MPG, NDUFS3, CFAP410, GOLGA2, DDX3X, PTBP1, PRDX1, TOMM34, ITSN2, MRPS22, THRAP3, CDK2, RPS21, ATP2A2, HNRNPLL, CAPZA1, DDX46, ZC3HAV1, AAAS, LSM12, LYPLA1,
SCAF8, PRKAA1, YWHAZ, RPL34, EXOC2, MICOS13, NUP43, SMC1A, HSP90AB2P, ACACA, INTS8, PICALM, UBE2NL, SRP72, CHAMP1, MLKL, SNRPD2, KANSL1, STAB1, RPL19, ZNF773, ECT2, POGZ, SEC24C, POLR2G,
DDX17, AP1B1, RFC3, AASS, ZNF267, EEF1D, ELOC, PMF1, SLC25A5, SDHA, SLC25A11, PSMD6, AP2B1, SLC25A4, KRT27, HIP1, COPA, MRPL48, EIF3L, AP2A1, MTX1, RTCA, ADAMTSL4, PRPF38B, PFDN2,
GSPT1, SLC25A19, SUN2, LENG9, ACTR3, TKT, GFAP, RAB5C, GNB3, RBM19, ZNF33A, MED18, TUBGCP2, AGO2, TPX2, EPS8L2, SRSF10, PTGES2, FOXK1, TAF3, EXOC4, DSP, USP7, HSPA8, VAC14,
GEMIN6, PKP3, LCP1, CSTF3, SF3A1, PRDX2, TIMMDC1, AP2M1, MED21, ARID1A, TOP2A, LMNB1, PAXIP1, ARFGEF2, LRRC59, RPS15A, YME1L1, SRSF7, TJP2, SNRPD1, KLHL12, YWHAH, DNAJC9, AKR7A2, MAP2K7,
ZNHIT6, WDR5, ACO2, PDCD10, DHX8, G3BP2, EIF4A1, FYTTD1, CPT2, ABCF1, SNRPC, ERCC3, BCL7A, CDK19, MATR3, RAB14, ARL1, EPS15, ANAPC7, EIF3I, CDKN2A, CHTF18, ZFP82, COPS6, CSTB,
RRP1, RPS5, PDCD6, CPNE1, MRPS35, SF3B2, NCBP2, PA2G4, HIRA, SPATS2L, USP39, XAB2, LAMA5, LDHA, VAPA, EIF4ENIF1, CAPZB, ACOT13, SCAF11, NARF, ISG15, MRPS31, SEC23B, PRDX6, MED19,
PHF3, SMARCA4, MED27, EP300, RPL8, CLPX, NCAPD3, ZFP1, MCF2L2, IDI1, SPTAN1, SNRNP40, TRUB1, USP10, SLC16A1, SND1, PSMD9, RPS3A, RNF2, GSDME, RACGAP1, KRT1, POLD1, TRIM25, M6PR,
KPNB1, CDC73, PFN1, ERLIN1, CSE1L, COIL, PAK4, TBCD, GAR1, NDUFS2, DDX56, GSTK1, LSM1, PUM1, UBE2N, PUM2, FLNA, EHMT2, PSMA1, DAD1, SFPQ, MED22, ECPAS, ZFP14, CDK12,
MYO9A, COPG1, PBRM1, PPID, LIG3, RIOK1, MLLT11, MAPRE1, MED1, EPRS1, NUP54, CAD, A2M, SCO2, PSMC3, MORC3, RACK1, MYO1B, TUBA1A, ARHGEF2, SERBP1, SRRM2, PGD, ACSM3, UBE3C,
TERF2, AMPD1, C8orf33, MRPS23, MTA3, SHOC2, PWP2, CHCHD6, GUF1, NSUN2, PSMD3, PABPC1, ASF1B, MED17, CIP2A, HSPA5, UCHL5, DCTN2, RPL35, DDX1, YWHAB, ACTR2, NTPCR, PARP4, EIF3B,
MOGS, CDK2AP1, UBA5, BRIX1, CAPRIN1, CLTC, HSPA7, POP4, SEC22B, CHD3, STOM, STK3, ARHGAP29, COPB2, ZNF569, SAMHD1, CHAF1A, GOLGB1, SCAI, FXR1, LMAN1, PSMA3, NUDC, SRPX, AGO1,
ATP5ME, ENAH, ITGA4, MED24, NSRP1, GTF3C5, SRP14, ANKIB1, SENP3, HMGB2, TMEM214, POLR2E, HADHB, RPL3, HAUS7, PTBP2, PMS2, HNRNPM, TXNIP, CUL3, USP48, UTP14A, DLD, HNF4A, KCTD12,
RPS18, SRSF3, FHOD1, METTL1, PEF1, LARP4B, ATP2B4, PCNT, MSH2, POLR3E, ATG3, TUBB1, SEPTIN2, TTC9C, RPA1, BEND5, TSR1, PSMA4, POLR1C, C3, IKBKB, GALE, SNX12, MAP1S, TUBA4A,
GEMIN5, PELP1, MRE11, STON2, ANXA1, SMCHD1, PPM1D, ALDH18A1, PRPF3, NCOR2, MED25, CLP1, PUS7L, PECR, AARS1, PTRH2, SLC1A3, PSMB1, CHUK, ASF1A, DNAJC13, CDC20, MPO, DDX54, COPS4,
PAX5, IQGAP1, DIDO1, NUP88, POLR3C, VPS36, INTS6, RBM45, HSPA12A, DDX42, RNMT, HARS1, SEC31B, KRT10, NR2F6, FIP1L1, PSMD12, GPN1, ZNF264, TWF1, SCAMP3, IFI16, ACTL6A, DHCR24, ASCC3,
HCFC1, HNRNPUL2, HSPA4, ARL2, STX4, PSMC5, SRSF4, RNF32-DT, EMD, ERCC6L, AHDC1, CTTN, SAP25, NDUFV2, RAB6A, CNN2

Gene set: KPNA2
karyopherin alpha 2 (RAG cohort 1, importin alpha 1). The import of proteins into the nucleus is a process that involves at least 2 steps. The first is an energy-independent docking of the protein to the nuclear envelope and the second is an energy-dependent translocation through the nuclear pore complex. Imported proteins require a nuclear localization sequence (NLS) which generally consists of a short region of basic amino acids or 2 such regions spaced about 10 amino acids apart. Proteins involved in the first step of nuclear import have been identified in different systems. These include the Xenopus protein importin and its yeast homolog, SRP1 (a suppressor of certain temperature-sensitive mutations of RNA polymerase I in Saccharomyces cerevisiae), which bind to the NLS. KPNA2 protein interacts with the NLSs of DNA helicase Q1 and SV40 T antigen and may be involved in the nuclear transport of proteins. KPNA2 also may play a role in V(D)J recombination [provided by RefSeq, Jul 2008] (NCBI Entrez Gene Database, 3838)
Link: http://www.ncbi.nlm.nih.gov/gene/3838
